# KLF6 (KLF transcription factor 6) (part 3 of 5)

Organism: Homo sapiens
Source: GTRD 20.06
Method: at least one ChIP-seq meta-cluster of the factor in the promoter, -1000 to +100 bp from the transcription start site

Bound genes, continued:
ENSG00000279708, ENSG00000279742, ENSG00000279744, ENSG00000279753, ENSG00000279789, ENSG00000279799, ENSG00000279827, ENSG00000279840, ENSG00000279859, ENSG00000279865, ENSG00000279879, ENSG00000279886, ENSG00000279901, ENSG00000280032, ENSG00000280040, ENSG00000280042, ENSG00000280046, ENSG00000280050, ENSG00000280129, ENSG00000280132, ENSG00000280151, ENSG00000280161, ENSG00000280177, ENSG00000280186, ENSG00000280187,
ENSG00000280194, ENSG00000280233, ENSG00000280247, ENSG00000280277, ENSG00000280303, ENSG00000280311, ENSG00000280326, ENSG00000280331, ENSG00000280367, ENSG00000280417, ENSG00000280426, ENSG00000280440, ENSG00000280530, ENSG00000280571, ENSG00000280607, ENSG00000280671, ENSG00000280717, ENSG00000280734, ENSG00000280778, ENSG00000280890, ENSG00000280916, ENSG00000280987, ENSG00000281010, ENSG00000281126, ENSG00000281162,
ENSG00000281311, ENSG00000281348, ENSG00000281501, ENSG00000282199, ENSG00000282206, ENSG00000282278, ENSG00000282527, ENSG00000282682, ENSG00000282827, ENSG00000282836, ENSG00000282840, ENSG00000282870, ENSG00000282907, ENSG00000282995, ENSG00000282996, ENSG00000283064, ENSG00000283138, ENSG00000283156, ENSG00000283189, ENSG00000283196, ENSG00000283201, ENSG00000283208, ENSG00000283224, ENSG00000283245, ENSG00000283299,
ENSG00000283321, ENSG00000283352, ENSG00000283411, ENSG00000283430, ENSG00000283515, ENSG00000283528, ENSG00000283549, ENSG00000283563, ENSG00000283580, ENSG00000283590, ENSG00000283619, ENSG00000283635, ENTPD1-AS1, ENTPD2, ENTPD3-AS1, ENTPD4, ENTPD6, ENTPD7, ENTPD8, ENTR1, ENTREP3, ENY2, EOGT, EOLA1, EOLA1-DT,
EOLA2, EOLA2-DT, EP300, EP400, EP400P1, EPAS1, EPB41, EPB41L1, EPB41L2, EPB41L4A, EPB41L4B, EPB41L5, EPC1, EPC1-AS1, EPC2, EPCAM, EPCIP-AS1, EPDR1, EPG5, EPHA1, EPHA2, EPHA7, EPHB1, EPHB3, EPHB4,
EPHX2, EPHX3, EPM2A, EPM2A-DT, EPM2AIP1, EPN1, EPN2, EPOR, EPPK1, EPRS1, EPS15, EPS15-AS1, EPS8, EPS8L1, EPS8L2, EPS8L3, ERAL1, ERAP1, ERAP2, ERBB2, ERBB3, ERBIN, ERC1, ERCC1, ERCC3,
ERCC4, ERCC5, ERCC6, ERCC6L2, ERCC6L2-AS1, ERCC8, EREG, ERF, ERG, ERGIC1, ERGIC2, ERGIC3, ERH, ERI1, ERI2, ERICH1, ERICH6, ERICH6-AS1, ERLEC1, ERLIN1, ERLIN2, ERLN, ERMAP, ERMARD, ERMP1,
ERN1, ERN2, ERO1A, ERP29, ERP44, ERRFI1, ERV3-1, ERVK3-1, ESAM, ESCO1, ESCO2, ESD, ESF1, ESPL1, ESPN, ESPNL, ESR2, ESRP1, ESRP2, ESRRA, ESS2, ESYT1, ESYT2, ESYT3, ETAA1,
ETF1, ETFA, ETFB, ETFBKMT, ETFDH, ETFRF1, ETHE1, ETNK1, ETNK1-DT, ETNK2, ETS1, ETS2, ETV1, ETV2, ETV3, ETV4, ETV5, ETV6, EVA1A-AS, EVA1B, EVA1C, EVC, EVI2B, EVI5, EVI5L,
EVL, EVPL, EWSR1, EXD1, EXD2, EXD3, EXO1, EXO5, EXOC1, EXOC2, EXOC3, EXOC3L1, EXOC3L4, EXOC4, EXOC5, EXOC6, EXOC6B, EXOC7, EXOC8, EXOG, EXOSC1, EXOSC2, EXOSC3, EXOSC4, EXOSC5,
EXOSC6, EXOSC7, EXOSC8, EXOSC9, EXT1, EXTL2, EXTL3, EYA3, EZH1, EZH2, EZR, F10, F11, F11R, F12, F13B, F2R, F2RL1, F3, F5, F7, F8, FA2H, FAABTP, FAAH,
FAAH2, FAAP100, FAAP20, FAAP24, FABP1, FABP3, FABP5, FABP5P3, FADD, FADS1, FADS2, FADS3, FAF1, FAF2, FAH, FAHD1, FAHD2A, FAIM, FALEC, FAM107B, FAM110A, FAM110B, FAM110C, FAM111A, FAM111A-DT,
FAM111B, FAM114A1, FAM114A2, FAM117A, FAM117B, FAM120A, FAM120AOS, FAM120B, FAM131A, FAM131B-AS2, FAM131C, FAM133B, FAM135A-AS1, FAM135B, FAM13A, FAM13B, FAM149B1, FAM151B, FAM151B-DT, FAM157A, FAM161A, FAM161B, FAM162A, FAM168A, FAM168B,
FAM171A2, FAM174C, FAM184A, FAM185A, FAM187A, FAM193A, FAM193B, FAM204A, FAM20A, FAM20B, FAM20C, FAM216A, FAM217B, FAM218A, FAM219A, FAM219B, FAM21EP, FAM220A, FAM222A-AS1, FAM222B, FAM227A, FAM227B, FAM228B, FAM229B, FAM234A,
FAM234B, FAM237A, FAM241B, FAM24B, FAM32A, FAM3A, FAM3B, FAM3C, FAM43A, FAM43B, FAM47E, FAM47E-STBD1, FAM50A, FAM53A, FAM53B, FAM76A, FAM76B, FAM78B, FAM81A, FAM86B1, FAM86B3P, FAM86C1P, FAM86C2P, FAM86DP, FAM86EP,
FAM86FP, FAM86GP, FAM86HP, FAM86JP, FAM86KP, FAM89B, FAM8A1, FAM90A1, FAM91A1, FAN1, FANCA, FANCB, FANCD2, FANCE, FANCG, FANCI, FANCL, FANK1, FAR1, FAR2, FARP1, FARP2, FARS2, FARSA, FARSB,
FASN, FASTK, FASTKD1, FASTKD2, FASTKD3, FASTKD4, FASTKD5, FAT1, FAT3, FAU, FAUP4, FAXC, FBF1, FBH1, FBLIM1, FBLL1, FBLN7, FBRS, FBRSL1, FBXL12, FBXL13, FBXL14, FBXL15, FBXL16, FBXL17,
FBXL18, FBXL19, FBXL19-AS1, FBXL2, FBXL20, FBXL3, FBXL5, FBXL6, FBXL8, FBXL9P, FBXO11, FBXO15, FBXO17, FBXO2, FBXO21, FBXO22, FBXO24, FBXO25, FBXO28, FBXO30, FBXO31, FBXO32, FBXO33, FBXO34, FBXO34-AS1,
FBXO36, FBXO38, FBXO4, FBXO41, FBXO42, FBXO43, FBXO44, FBXO45, FBXO48, FBXO5, FBXO6, FBXO7, FBXO8, FBXO9, FBXW11, FBXW2, FBXW4, FBXW5, FBXW7, FBXW8, FBXW9, FCF1, FCGRT, FCHO1, FCHO2,
FCHSD1, FCHSD2, FCRL1, FCSK, FDFT1, FDPS, FDX1, FDXACB1, FDXR, FECH, FEM1A, FEM1B, FEM1C, FEN1, FER, FERMT1, FERMT2, FERMT3, FERRY3, FFAR4, FGA, FGD3, FGD4, FGD5-AS1, FGD6,
FGF14-AS2, FGF14-IT1, FGF21, FGF22, FGF9, FGFR1, FGFR1OP2, FGFR2, FGFR3, FGFR3P6, FGFR4, FGFRL1, FGG, FGGY, FGL1, FH, FHAD1, FHIP1A, FHIP1A-DT, FHIP1B, FHIP2A, FHIT, FHL1P1, FHL2, FHL3,
FHOD1, FIBP, FICD, FIG4, FIGN, FIGNL1, FILIP1L, FIP1L1, FIRRM, FIS1, FITM2, FIZ1, FKBP10, FKBP14, FKBP15, FKBP1A, FKBP1B, FKBP2, FKBP3, FKBP4, FKBP7, FKBP9, FKBPL, FKRP, FKTN,
FKTN-AS1, FLAD1, FLCN, FLI1, FLII, FLJ13224, FLJ30679, FLJ33534, FLJ38576, FLNA, FLNB, FLNC-AS1, FLOT1, FLRT3, FLT3LG, FLVCR1, FLVCR1-DT, FLVCR2, FLYWCH1, FLYWCH2, FMC1, FMC1-LUC7L2, FMN1, FMNL1, FMNL2,
FMNL3, FMO4, FMO5, FMR1, FMR1-AS1, FN1, FN3KRP, FNBP1, FNBP4, FNDC11, FNDC3A, FNDC3B, FNIP1, FNTA, FNTB, FO704657.1, FOCAD-AS1, FOS, FOSB, FOSL1, FOSL2, FOSL2-AS1, FOXA1, FOXA2, FOXA3,
FOXC1, FOXD1, FOXD3, FOXD3-AS1, FOXJ1, FOXJ2, FOXJ3, FOXK1, FOXK2, FOXL1, FOXM1, FOXN2, FOXN3, FOXN4, FOXO3, FOXP1, FOXP2, FOXP4, FOXP4-AS1, FOXQ1, FOXRED1, FOXRED2, FP565171.1, FPGS, FRA10AC1,
FRAS1, FRAT1, FRAT2, FRG1, FRG1-DT, FRG1BP, FRG1CP, FRG1HP, FRMD3, FRMD4B, FRMD5, FRMD6, FRMD6-AS1, FRMPD2, FRS2, FRS3, FRY, FRYL, FSAF1, FSCN1, FSD1, FSD1L, FSIP1, FST, FSTL3,
FTCD, FTCDNL1, FTH1, FTL, FTSJ1, FTSJ3, FUBP1, FUBP3, FUCA1, FUCA2, FUNDC2, FUOM, FUS, FUT1, FUT4, FUT5, FUT8, FUZ, FXN, FXR2, FXYD2, FYN, FYRD1, FYTTD1, FZD1,
FZD3, FZD4, FZD4-DT, FZD5, FZD6, FZD7, FZD8, FZD9, FZR1, G2E3, G3BP1, G3BP2, G6PC3, G6PD, GAA, GAB1, GAB2, GABARAP, GABARAPL1, GABARAPL2, GABBR2, GABPA, GABPB1, GABPB2, GABRE,
GAD1, GADD45A, GADD45B, GADD45GIP1, GAK, GAL3ST4, GALC, GALE, GALK1, GALK2, GALNS, GALNT1, GALNT10, GALNT11, GALNT14, GALNT2, GALNT3, GALNT4, GALNT7, GALNT9, GALT, GAMT, GAN, GANAB, GANC,
GAPDH, GAPVD1, GAR1, GAR1-DT, GAREM1, GARNL3, GARRE1, GARS1, GART, GAS2, GAS2L1, GAS2L3, GAS5, GASK1B, GATA2, GATA3, GATA3-AS1, GATAD1, GATAD2A, GATAD2B, GATC, GATD1, GATD1-DT, GATM, GBA1,
GBA1LP, GBA2, GBF1, GBP1, GBP3, GBX2, GBX2-AS1, GCA, GCAT, GCC1, GCC2, GCC2-AS1, GCDH, GCFC2, GCH1, GCHFR, GCKR, GCLC, GCLM, GCN1, GCNT1, GCNT2, GCNT3, GCSH, GDAP1,
GDAP2, GDE1, GDF15, GDF5, GDF9, GDI1, GDI2, GDNF, GDPD1, GDPD3, GDPD5, GDPGP1, GEMIN2, GEMIN4, GEMIN5, GEMIN6, GEMIN7, GEMIN8, GEN1, GET1, GET3, GET4, GFER, GFI1, GFI1B,
GFM1, GFM2, GFOD1, GFOD2, GFPT1, GFUS, GGA1, GGA2, GGA3, GGCT, GGCTP1, GGCX, GGH, GGNBP2, GGPS1, GGT1, GGT7, GHDC, GHET1, GHITM, GHR, GHRL, GID8, GIGYF2, GIHCG,
GIN1, GINS1, GINS2, GINS3, GINS4, GIPC1, GIPC2, GIPR, GIRGL, GIT1, GIT2, GJB2, GJB3, GJC1, GJC3, GK, GK5, GKAP1, GLA, GLB1, GLB1L, GLCCI1, GLCE, GLE1, GLG1,
GLI1, GLI4, GLIPR1L1, GLIPR1L2, GLIPR2, GLIS2, GLIS2-AS1, GLIS3, GLMN, GLMP, GLO1, GLOD4, GLRA1, GLRA2, GLRX, GLRX2, GLRX3, GLRX5, GLS, GLS2, GLT8D2, GLTC1, GLTP, GLTPD2, GLUD1,
GLUD1P2, GLUD1P3, GLUL, GLYCTK, GLYR1, GM2A, GMCL1, GMDS, GMDS-DT, GMEB2, GMFB, GMFG, GMIP, GMNC, GMNN, GMPPA, GMPPB, GMPS, GNA11, GNA12, GNA13, GNA15-DT, GNAI1, GNAI2, GNAI3,
GNAQ, GNAS, GNAS-AS1, GNAT2, GNB1, GNB1-DT, GNB1L, GNB2, GNB4, GNB5, GNE, GNG12-AS1, GNG4, GNG5, GNG7, GNL1, GNL2, GNL3, GNL3L, GNMT, GNPAT, GNPDA1, GNPDA2, GNPNAT1, GNPTG,
GNRHR2, GNS, GOLGA1, GOLGA2, GOLGA3, GOLGA4, GOLGA4-AS1, GOLGA5, GOLGA7, GOLGA7B, GOLGA7B-DT, GOLGA8A, GOLGA8B, GOLGB1, GOLIM4, GOLM1, GOLM2, GOLPH3, GOLPH3L, GOLT1A, GOLT1B, GON4L, GON7, GOPC, GORAB,
GORAB-AS1, GORASP1, GORASP2, GOSR1, GOT1, GOT1-DT, GOT2, GPAA1, GPALPP1, GPANK1, GPAT3, GPAT4, GPATCH11, GPATCH2, GPATCH2L, GPATCH4, GPATCH8, GPBP1, GPBP1L1, GPC1, GPC1-AS1, GPC2, GPC6, GPCPD1, GPD1L,
GPD2, GPER1, GPHA2, GPHN, GPHRA, GPHRB, GPI, GPM6A, GPN1, GPN2, GPN3, GPNMB, GPR107, GPR108, GPR137, GPR146, GPR155, GPR156, GPR157, GPR158, GPR160, GPR161, GPR176, GPR176-DT, GPR19,
GPR199P, GPR35, GPR37, GPR39, GPR6, GPRC5A, GPRC5B, GPRC5C, GPRC5D-AS1, GPRIN1, GPRIN3, GPS1, GPS2, GPSM1, GPSM3, GPT2, GPX1, GPX2, GPX3, GPX4, GRAMD1A, GRAMD1C, GRAMD2B, GRB14, GRB2,
GRB7, GREB1, GREB1L, GREB1L-DT, GRHL1, GRHL2, GRHL2-DT, GRHL3, GRHPR, GRIA2, GRIK4, GRIN1, GRINA, GRIPAP1, GRK2, GRK4, GRK5, GRK6, GRM1, GRM2, GRM8, GRN, GRPEL1, GRSF1, GRWD1,
GSAP, GSDMA, GSDMD, GSDME, GSE1, GSEC, GSK3A, GSK3B, GSK3B-DT, GSKIP, GSN, GSPT1, GSPT2, GSR, GSS, GSTA4, GSTCD, GSTK1, GSTM3, GSTM4, GSTO1, GSTO2, GSTZ1, GSX1, GTF2A1,
GTF2A1-AS1, GTF2A2, GTF2B, GTF2E1, GTF2E2, GTF2F1, GTF2F2, GTF2H1, GTF2H2C, GTF2H3, GTF2H4, GTF2I, GTF2IP12, GTF2IP4, GTF2IRD1, GTF2IRD1P1, GTF3A, GTF3C2, GTF3C2-AS2, GTF3C3, GTF3C4, GTF3C5, GTF3C6, GTPBP1, GTPBP2,
GTPBP3, GTPBP4, GTPBP8, GTSE1, GTSE1-DT, GUCD1, GUF1, GUK1, GULP1, GUSB, GUSBP11, GUSBP2, GVQW3, GXYLT1, GYG2, GYG2P1, GYS1, GZF1, H1-0, H1-10, H1-2, H1-4, H1-5, H1-9P, H2AC10P,
H2AC11, H2AC13, H2AC15, H2AC16, H2AC17, H2AC20, H2AC21, H2AC25, H2AC6, H2AC8, H2AJ, H2AX, H2AZ1, H2AZ2, H2AZ2-DT, H2BC11, H2BC12, H2BC13, H2BC15, H2BC16P, H2BC17, H2BC21, H2BC26, H2BC4, H2BC5,
H2BC6, H2BC7, H2BC8, H3-3A, H3-3B, H3C1, H3C10, H3C12, H3C4, H3C6, H3C9P, H3P41, H3P9, H4C11, H4C12, H4C16, H4C2, H4C3, H4C4, H4C5, H4C8, H6PD, HAAO, HABP4, HACD1,
HACD2, HACD3, HACE1, HACL1, HACL2, HADH, HADHA, HADHB, HAGH, HAGHL, HAL, HAP1, HAPLN1, HAPSTR1, HARBI1, HARS1, HARS2, HAS2-AS1, HAS3, HASPIN, HAT1, HAUS2, HAUS3, HAUS4, HAUS5,
HAUS5-DT, HAUS6, HAUS7, HAUS8, HAX1, HBEGF, HBP1, HBS1L, HBZP1, HCCS, HCCS-DT, HCFC1, HCFC1R1, HCFC2, HCG11, HCG15, HCG18, HCG20, HCG25, HCG27, HCG9, HCN3, HCP5, HDAC10, HDAC11,
HDAC2, HDAC4, HDAC4-AS1, HDAC5, HDAC6, HDAC7, HDAC9, HDDC3, HDGF, HDGFL2, HDHD2, HDHD3, HDHD5, HDIP1, HDLBP, HEATR1, HEATR3, HEATR4, HEATR5A, HEATR5A-DT, HEATR5B, HEBP1, HEBP2, HECTD1, HECTD2,
HECTD3, HECTD4, HECW1, HECW2, HEG1, HELB, HELLS, HELQ, HELZ, HELZ2, HEMK1, HEMK2, HERC1, HERC2, HERC2P2, HERC3, HERC4, HERC5, HERC6, HERPUD1, HERPUD2, HERPUD2-AS1, HES1, HES2, HES4,
HES6, HESX1, HEXA, HEXA-AS1, HEXB, HEXD, HEXIM1, HEXIM2, HEY1, HEY2, HEY2-AS1, HFE, HGD, HGFAC, HGH1, HGS, HGSNAT, HHAT, HHATL, HHATL-AS1, HHEX, HIBADH, HIBCH, HIC1, HID1,
HIF1A, HIF1AN, HIGD1A, HIGD2A, HIGD2B, HIKESHI, HILPDA, HILPDA-AS1, HINT1, HINT2, HINT3, HIP1R, HIPK1, HIPK1-AS1, HIPK2, HIPK3, HIRA, HIRIP3, HISLA, HIST1H3B, HIST1H3C, HIVEP1, HIVEP2, HJURP, HJV,
HK1, HK2, HK2-DT, HKDC1, HLA-A, HLA-C, HLA-DMA, HLA-DPB1, HLA-F, HLA-F-AS1, HLA-L, HLA-V, HLCS, HLCS-AS1, HLF, HLTF, HLTF-AS1, HM13, HM13-AS1, HM13-IT1, HMBS, HMCES, HMG20A, HMG20B, HMGA1,
HMGA2, HMGB1, HMGB2, HMGB3, HMGB3P22, HMGCL, HMGCR, HMGCS1, HMGN1, HMGN2, HMGN3, HMGN4, HMGN5, HMGXB3, HMGXB4, HMMR, HMOX1, HMOX2, HMSD, HNF1A, HNF1A-AS1, HNF1B, HNF4A, HNF4A-AS1, HNF4G,
HNMT, HNRNPA0, HNRNPA1, HNRNPA2B1, HNRNPA3, HNRNPAB, HNRNPC, HNRNPD, HNRNPDL, HNRNPF, HNRNPH1, HNRNPH2, HNRNPH3, HNRNPK, HNRNPL, HNRNPM, HNRNPR, HNRNPU, HNRNPUL1, HNRNPUL2, HNRNPUL2-BSCL2, HOGA1, HOMER1, HOMER2, HOMER3,
HOMEZ, HOOK1, HOOK2, HOOK3, HOTAIRM1, HOXA1, HOXA10, HOXA11-AS, HOXA3, HOXA5, HOXA6, HOXA9, HOXB3, HOXB9, HOXC-AS1, HOXC10, HOXD8, HP, HP1BP3, HPCAL1, HPD, HPDL, HPF1, HPGD, HPN,
HPR, HPS1, HPS3, HPS4, HPS5, HPS6, HRAS, HRH1, HRH3, HROB, HS1BP3, HS1BP3-IT1, HS2ST1, HS3ST1, HS3ST2, HS3ST3B1, HS3ST5, HS6ST1, HSBP1, HSBP1L1, HSCB, HSD11B1L, HSD11B2, HSD17B1-AS1, HSD17B10,
HSD17B11, HSD17B12, HSD17B14, HSD17B2, HSD17B4, HSD17B6, HSD17B7, HSD17B7P2, HSD17B8, HSD3B7, HSD52, HSDL1, HSDL2, HSF1, HSF2BP, HSF4, HSH2D, HSP90AA1, HSP90AB1, HSP90AB7P, HSP90B1, HSPA12A, HSPA14, HSPA1A, HSPA1B,
HSPA1L, HSPA4, HSPA5, HSPA5-DT, HSPA6, HSPA8, HSPA9, HSPB1, HSPB6, HSPB9, HSPBAP1, HSPBP1, HSPD1, HSPD1P7, HSPE1, HSPE1-MOB4, HSPG2, HSPH1, HTATIP2, HTATSF1, HTD2, HTR1A, HTR3A, HTR5A, HTR7,
HTR7P1, HTRA2, HTT, HTT-AS, HUNK, HUS1, HUWE1, HYAL1, HYAL2, HYAL3, HYAL4, HYCC1, HYCC2, HYI, HYKK, HYLS1, HYOU1, HYPK, IAH1, IARS1, IARS2, IBA57, IBA57-DT, IBTK, ICA1,
ICA1L, ICAM1, ICAM3, ICAM4, ICAM4-AS1, ICAM5, ICE1, ICE2, ICMT, ICMT-DT, ID1, ID2, ID2-AS1, ID3, IDE, IDH1, IDH1-AS1, IDH2, IDH3A, IDH3B, IDH3G, IDI1, IDI2, IDI2-AS1, IDNK,
IDS, IDUA, IER2, IER3, IER5, IER5L, IFFO2, IFI16, IFI27, IFI27L1, IFI35, IFIH1, IFIT3, IFITM2, IFNAR1, IFNGR1, IFNGR2, IFRD1, IFRD2, IFT140, IFT172, IFT20, IFT22, IFT25, IFT38,
IFT43, IFT46, IFT52, IFT54, IFT56, IFT57, IFT70A, IFT70B, IFT74, IFT80, IFT88, IGDCC3, IGDCC4, IGF1R, IGF2, IGF2-AS, IGF2BP1, IGF2BP2, IGF2BP3, IGF2R, IGFBP1, IGFBP3, IGFBP7, IGFLR1, IGHMBP2,
IGLV1-47, IGLV6-57, IGSF3, IGSF9, IGSF9B, IK, IKBIP, IKBKB, IKBKB-DT, IKBKG, IKZF2, IKZF3, IKZF4, IL10RB, IL11RA, IL12A, IL12B, IL13RA1, IL15, IL15RA, IL17D, IL17RA, IL17RB, IL17RC, IL18R1,
IL1B, IL1R1, IL1RAP, IL21R, IL23A, IL31RA, IL32, IL34, IL40, IL4I1, IL4R, IL5, IL5RA, IL6R, IL6ST, IL6ST-DT, IL7, ILDR2, ILF2, ILF3, ILF3-DT, ILK, ILKAP, ILRUN, ILRUN-AS1,
IMMP2L, IMMT, IMP3, IMP4, IMPA1, IMPA2, IMPACT, IMPDH1, IMPDH2, INAFM1, ING1, ING2, ING3, ING4, ING5, INHA, INHBE, INIP, INKA1, INKA2, INKA2-AS1, INO80, INO80B, INO80B-WBP1, INO80C,
INO80D, INO80E, INPP4A, INPP4B, INPP5A, INPP5B, INPP5F, INPP5K, INPPL1, INSIG2, INSM2, INSR, INTS1, INTS10, INTS11, INTS12, INTS13, INTS14, INTS15, INTS2, INTS3, INTS4, INTS5, INTS6, INTS6-AS1,
INTS7, IP6K1, IP6K2, IPMK, IPO11, IPO13, IPO4, IPO5, IPO7, IPO8, IPO9, IPO9-AS1, IQANK1, IQCB1, IQCE, IQCH, IQCH-AS1, IQCK, IQCN, IQGAP1, IQGAP2, IQGAP3, IQSEC1, IQSEC3, IQSEC3P3,
IQUB, IRAG1-AS1, IRAK1, IRAK1BP1, IRAK2, IRAK3, IRAK4, IREB2, IRF1, IRF2, IRF2-DT, IRF2BP1, IRF3, IRF5, IRF7, IRF9, IRGQ, IRS1, IRS2, IRX3, IRX5, ISCA1, ISCA2, ISCU, ISG15,
ISG20, ISG20L2, ISL1-DT, ISL2, ISLR2, ISM1, ISOC1, ISOC2, IST1, ISY1, ISY1-RAB43, ITCH, ITFG1, ITFG2, ITFG2-AS1, ITGA1, ITGA10, ITGA2, ITGA2-AS1, ITGA2B, ITGA3, ITGA5, ITGA6, ITGA7, ITGA9-AS1,
ITGAE, ITGAL, ITGAV, ITGB1, ITGB1-DT, ITGB1BP1, ITGB2, ITGB3BP, ITGB4, ITGB5, ITGB7, ITIH1, ITIH2, ITIH3, ITK, ITM2B, ITM2C, ITPA, ITPKA, ITPKC, ITPR1, ITPR1-DT, ITPR2, ITPR3, ITPRID2,
ITPRIP, ITPRIPL2, ITSN1, ITSN2, IVD, IVNS1ABP, IWS1, IZUMO4, JADE1, JADE2, JADE3, JAG1, JAGN1, JAK1, JAK2, JAK3, JAKMIP1, JAKMIP1-DT, JARID2, JARID2-AS1, JDP2, JHY, JKAMP, JMJD1C, JMJD1C-AS1,
JMJD4, JMJD6, JMJD7, JMJD7-PLA2G4B, JMJD8, JMY, JOSD1, JOSD2, JPT1, JPT2, JPX, JRK, JRKL, JSRP1, JTB, JTB-DT, JUN, JUNB, JUND, JUP, KANK1, KANK2, KANK4, KANSL1, KANSL1-AS1,
KANSL1L, KANSL2, KANSL3, KANTR, KARS1, KAT14, KAT2A, KAT2B, KAT5, KAT6A, KAT6B, KAT7, KAT8, KATNA1, KATNAL1, KATNAL2, KATNB1, KATNBL1, KAZALD1, KAZALD1-DT, KAZN, KBTBD11-OT1, KBTBD2, KBTBD3, KBTBD4,
KBTBD6, KBTBD6-DT, KBTBD8, KCMF1, KCNAB2, KCNB1, KCNC1, KCNC3, KCNC4, KCNC4-DT, KCNG3, KCNH1, KCNH3, KCNH6, KCNIP1-AS1, KCNIP2, KCNIP2-AS1, KCNIP3, KCNJ10, KCNJ11, KCNJ2, KCNJ5-AS1, KCNK12, KCNK3, KCNMA1,
KCNQ1OT1, KCNQ2, KCNQ4, KCNS2, KCNS3, KCTD10, KCTD11, KCTD13, KCTD14, KCTD15, KCTD16, KCTD18, KCTD19, KCTD2, KCTD20, KCTD21, KCTD21-AS1, KCTD3, KCTD5, KCTD6, KCTD7, KCTD9, KDELR1, KDELR2, KDELR3,
KDM1A, KDM1B, KDM2A, KDM3A, KDM3B, KDM4A, KDM4B, KDM4C, KDM4D, KDM5A, KDM5B, KDM5C, KDM6A, KDM6B, KDSR, KEAP1, KGD4, KHDC1-AS1, KHDC4, KHDRBS1, KHDRBS3, KHK, KHNYN, KHSRP, KIAA0040,
KIAA0232, KIAA0319, KIAA0319L, KIAA0513, KIAA0586, KIAA0753, KIAA0825, KIAA1143, KIAA1191, KIAA1217, KIAA1328, KIAA1586, KIAA1671, KIAA1958, KIAA2013, KIDINS220, KIF11, KIF12, KIF13A, KIF13B, KIF14, KIF15, KIF16B, KIF18A, KIF18B,
KIF1B, KIF20A, KIF20B, KIF21A, KIF22, KIF23, KIF23-AS1, KIF26B, KIF2A, KIF2C, KIF3A, KIF3B, KIF3C, KIF4A, KIF9, KIFBP, KIFC1, KIFC2, KIFC3, KIN, KIZ, KLB, KLC1, KLC2, KLC3,
KLC4, KLF10, KLF11, KLF13, KLF16, KLF2, KLF2-DT, KLF3, KLF4, KLF5, KLF6, KLF7, KLHDC1, KLHDC10, KLHDC2, KLHDC3, KLHDC4, KLHDC7A, KLHDC8B, KLHDC9, KLHL11, KLHL12, KLHL17, KLHL18, KLHL2,
KLHL20, KLHL21, KLHL22, KLHL24, KLHL25, KLHL26, KLHL27, KLHL28, KLHL30, KLHL32, KLHL35, KLHL36, KLHL5, KLHL7, KLHL8, KLHL9, KLK10, KLLN, KLRG1, KMT2A, KMT2B, KMT2C, KMT2D, KMT2E, KMT5A,
KMT5B, KMT5C, KNL1, KNOP1, KNSTRN, KNTC1, KPNA1, KPNA2, KPNA3, KPNA4, KPNA7, KPNB1, KPNB1-DT, KPTN, KRABD3, KRABD4, KRABD5, KRAS, KRCC1, KRI1, KRIT1, KRR1, KRT10, KRT10-AS1, KRT15,
KRT17, KRT18, KRT18P20, KRT18P6, KRT19, KRT7, KRT7-AS, KRT8, KRT80, KRT8P12, KRTAP2-3, KRTAP4-1, KRTAP4-6, KRTAP5-7, KRTAP5-AS1, KRTAP9-6, KRTCAP2, KSR1, KTN1, KTN1-AS1, KXD1, KYAT1, KYAT3, L2HGDH, L3HYPDH,
L3MBTL1, L3MBTL2, L3MBTL3, LACC1, LACTB, LACTB2, LACTB2-AS1, LAD1, LAGE3, LAMA2, LAMA3, LAMA5, LAMB1, LAMB2, LAMB3, LAMC1, LAMC2, LAMC3, LAMP1, LAMP2, LAMP3, LAMTOR1, LAMTOR2, LAMTOR3, LAMTOR4,
LAMTOR5, LAMTOR5-AS1, LANCL1, LAP3, LAPTM4A, LAPTM4B, LARGE1, LARGE2, LARP1, LARP1B, LARP4, LARP4B, LARP4B-DT, LARP7, LARS1, LARS2, LASP1, LAT, LAT2, LATS1, LATS2, LBHD1, LBR, LBX2, LBX2-AS1,
LCA5L, LCIIAR, LCLAT1, LCMT1, LCMT1-AS1, LCMT2, LCN15, LCN2, LCOR, LCP2, LDAF1, LDAH, LDB1, LDB3, LDHA, LDHD, LDLR, LDLRAD4, LDLRAP1, LEFTY1, LEKR1, LEMD1, LEMD2, LEMD3, LENG8,
LENG8-AS1, LENG9, LEO1, LEPR, LEPROT, LEPROTL1, LETM1, LETM2, LETMD1, LFNG, LGALS1, LGALS3BP, LGALS8, LGALS9, LGALSL, LGI4, LGMN, LGR4-AS1, LHB, LHFPL2, LHFPL4, LHFPL5, LHPP, LHX1, LHX3,
LHX6, LHX9, LIAS, LIAT1, LIF, LIF-AS1, LIF-AS2, LIFR, LIFR-AS1, LIG1, LIG3, LIG4, LIMA1, LIMD1, LIMD2, LIME1, LIMK2, LIMS1, LIMS2, LIN28B, LIN28B-AS1, LIN37, LIN52, LIN54, LIN7B,
LIN7C, LINC-PINT, LINC00112, LINC00229, LINC00240, LINC00242, LINC00254, LINC00278, LINC00316, LINC00327, LINC00336, LINC00339, LINC00397, LINC00426, LINC00467, LINC00471, LINC00479, LINC00485, LINC00513, LINC00620, LINC00629, LINC00641, LINC00654, LINC00662, LINC00667,
LINC00680, LINC00682, LINC00703, LINC00705, LINC00706, LINC00707, LINC00847, LINC00853, LINC00862, LINC00863, LINC00869, LINC00881, LINC00886, LINC00896, LINC00910, LINC00921, LINC00933, LINC00941, LINC00954, LINC00957, LINC00958, LINC01010, LINC01011, LINC01012, LINC01089,
LINC01101, LINC01115, LINC01116, LINC01124, LINC01126, LINC01128, LINC01132, LINC01134, LINC01143, LINC01144, LINC01145, LINC01149, LINC01191, LINC01270, LINC01271, LINC01273, LINC01275, LINC01285, LINC01293, LINC01303, LINC01359, LINC01363, LINC01399, LINC01409, LINC01426,
LINC01431, LINC01465, LINC01484, LINC01504, LINC01508, LINC01511, LINC01513, LINC01547, LINC01549, LINC01558, LINC01569, LINC01586, LINC01600, LINC01607, LINC01623, LINC01629, LINC01635, LINC01703, LINC01770, LINC01775, LINC01776, LINC01778, LINC01820, LINC01843, LINC01844,
LINC01852, LINC01876, LINC01890, LINC01962, LINC01970, LINC02008, LINC02015, LINC02018, LINC02026, LINC02028, LINC02029, LINC02068, LINC02093, LINC02098, LINC02139, LINC02166, LINC02175, LINC02210, LINC02210-CRHR1, LINC02259, LINC02274, LINC02275, LINC02321, LINC02352, LINC02361,
LINC02363, LINC02366, LINC02387, LINC02410, LINC02453, LINC02454, LINC02458, LINC02481, LINC02482, LINC02522, LINC02532, LINC02535, LINC02569, LINC02577, LINC02579, LINC02593, LINC02609, LINC02611, LINC02614, LINC02615, LINC02633, LINC02639, LINC02669, LINC02693, LINC02709,
LINC02722, LINC02739, LINC02762, LINC02766, LINC02777, LINC02846, LINC02851, LINC02863, LINC02889, LINC02901, LINC02965, LINC02980, LINC02981, LINC02983, LINC02985, LINC02987, LINC03011, LINC03033, LINC03065, LINC03100, LINC03143, LINC03146, LINGO1-AS1, LINS1, LIPA,
LIPE, LIPG, LIPT1, LIPT2, LIPT2-AS1, LITAF, LITATS1, LIX1L-AS1, LL0XNC01-250H12.3, LLGL2, LLPH, LMAN1, LMAN1L, LMAN2, LMAN2L, LMBR1, LMBRD1, LMBRD2, LMCD1, LMF1, LMF2, LMLN, LMNA, LMNB1, LMNB1-DT,
LMNB2, LMNTD2, LMO4, LMO7, LMO7-AS1, LMTK2, LNC-LBCS, LNCATV, LNCTAM34A, LNP1, LNPEP, LNPK, LNX1, LOC100128093, LOC100128362, LOC100130612, LOC100287808, LOC100288637, LOC100289230, LOC100419624, LOC100420746, LOC100420879, LOC100422399, LOC100505774, LOC100505985,
LOC100506235, LOC100507053, LOC100507250, LOC100652758, LOC100996437, LOC100996660, LOC101926907, LOC101927344, LOC101927413, LOC101927572, LOC101927588, LOC101927609, LOC101927687, LOC101927793, LOC101927993, LOC101928053, LOC101928335, LOC101928450, LOC101928565, LOC101928796, LOC101928924, LOC101928965, LOC101929227, LOC101929408, LOC101929566,
LOC101929609, LOC101929698, LOC102723305, LOC102723324, LOC102724023, LOC105274304, LOC105369147, LOC105369167, LOC105369728, LOC105370024, LOC105370047, LOC105370103, LOC105370532, LOC105370645, LOC105370777, LOC105370921, LOC105370941, LOC105371062, LOC105371083, LOC105371430, LOC105371773, LOC105372165, LOC105372295, LOC105372430, LOC105372480,
LOC105372705, LOC105372988, LOC105373496, LOC105373888, LOC105373974, LOC105376060, LOC105377134, LOC105377261, LOC105377329, LOC105378482, LOC105378933, LOC107984643, LOC107984851, LOC107984948, LOC107985020, LOC107985532, LOC107986277, LOC107987327, LOC122526780, LOC124900193, LOC124900217, LOC124900275, LOC124900322, LOC124900339, LOC124900372,
LOC124900399, LOC124900430, LOC124900476, LOC124900792, LOC124901355, LOC124901405, LOC124901990, LOC124902280, LOC124902337, LOC124902453, LOC124902537, LOC124902769, LOC124903031, LOC124903523, LOC124903567, LOC124903629, LOC124903667, LOC124903852, LOC124903931, LOC124904039, LOC124904048, LOC124904072, LOC124904154, LOC124904411, LOC124904522,
LOC124904535, LOC124904546, LOC124904613, LOC124904634, LOC124904686, LOC124904695, LOC124904795, LOC124904890, LOC124904917, LOC124905013, LOC124905119, LOC124906195, LOC124906209, LOC124906712, LOC124906892, LOC124907725, LOC124907890, LOC124909376, LOC127814295, LOC283683, LOC284788, LOC388282, LOC389602, LOC390332, LOC442497,
LOC729732, LOC730098, LOC730668, LOH12CR2, LOHAN2, LONP1, LONP2, LONRF1, LONRF3, LOX, LOXL1-AS1, LOXL2, LOXL3, LOXL4, LPAR2, LPAR6, LPCAT1, LPCAT3, LPCAT4, LPGAT1, LPGAT1-AS1, LPIN1, LPIN3, LPP, LPP-AS2,
LPXN, LRAT, LRBA, LRCH3, LRCH4, LRFN3, LRFN4, LRG1, LRIF1, LRIG1, LRIG2, LRIG2-DT, LRIG3, LRIG3-DT, LRMDA, LRP1, LRP10, LRP11, LRP12, LRP1B, LRP2BP, LRP3, LRP4, LRP4-AS1, LRP5L,
LRP6, LRPAP1, LRPPRC, LRR1, LRRC1, LRRC14, LRRC20, LRRC23, LRRC27, LRRC28, LRRC3-DT, LRRC36, LRRC37A3, LRRC37A5P, LRRC37B, LRRC40, LRRC41, LRRC42, LRRC45, LRRC46, LRRC47, LRRC49, LRRC4C, LRRC51, LRRC56,
LRRC57, LRRC58, LRRC59, LRRC61, LRRC71, LRRC73, LRRC75B, LRRC78P, LRRC8A, LRRC8B, LRRC8C, LRRC8D, LRRC8E, LRRCC1, LRRD1, LRRFIP1, LRRFIP2, LRSAM1, LRWD1, LSAMP, LSG1, LSM1, LSM10, LSM11, LSM12,
LSM14A, LSM14B, LSM2, LSM4, LSM5, LSM7, LSM8, LSP1P4, LSR, LSS, LTA4H, LTAP1, LTB4R2, LTBP1, LTBP2, LTBP3, LTBP4, LTBR, LTO1, LTV1, LUC7L, LUC7L2, LUC7L3, LUCAT1, LURAP1L,
LURAP1L-AS1, LUZP1, LXN, LY6G5C, LY6K, LY6S-AS1, LYAR, LYNX1, LYPD1, LYPD5, LYPLA1, LYPLA2, LYPLAL1, LYPLAL1-DT, LYRM1, LYRM2, LYRM4, LYRM7, LYRM9, LYSET, LYSMD1, LYSMD3, LYSMD4, LYST, LYZ,
LYZL1, LZIC, LZTFL1, LZTR1, LZTS2, LZTS3, M6PR, MAB21L4, MACC1, MACF1, MACIR, MACO1, MACROD1, MACROH2A1, MACROH2A2, MAD1L1, MAD2L1, MAD2L1BP, MAD2L2, MADCAM1, MADD, MAEA, MAF, MAF1, MAFB,
MAFF, MAFG, MAFK, MAG, MAGED1, MAGED2, MAGEF1, MAGEH1, MAGI2, MAGI2-AS3, MAGI3, MAGIX, MAGOHB, MAGT1, MAHAC, MAIP1, MAK, MAK16, MAL2, MALAT1, MALRD1, MALSU1, MALT1, MAMDC2, MAML3,
MAMLD1, MAN1A1, MAN1A2, MAN1B1, MAN1B1-DT, MAN2A1, MAN2A2, MAN2B2, MAN2C1, MANBA, MANBAL, MANCR, MANEA, MANEAL, MANF, MANSC1, MAP1A, MAP1B, MAP1LC3A, MAP1LC3B, MAP1S, MAP2, MAP2K1, MAP2K2, MAP2K3,
MAP2K7, MAP3K1, MAP3K10, MAP3K11, MAP3K12, MAP3K13, MAP3K14, MAP3K15, MAP3K2, MAP3K2-DT, MAP3K20, MAP3K21, MAP3K3, MAP3K4, MAP3K4-AS1, MAP3K5, MAP3K6, MAP3K7, MAP3K7CL, MAP3K8, MAP3K9, MAP3K9-DT, MAP4, MAP4K2, MAP4K3,
MAP4K3-DT, MAP4K4, MAP4K5, MAP6, MAP6D1, MAP7D1, MAP7D3, MAPDA, MAPK1, MAPK10, MAPK11, MAPK12, MAPK13, MAPK14, MAPK1IP1L, MAPK3, MAPK6, MAPK6-DT, MAPK7, MAPK8, MAPK8IP1, MAPK8IP2, MAPK8IP3, MAPK9, MAPK9-DT,
MAPKAP1, MAPKAPK2, MAPKAPK3, MAPKAPK5, MAPKAPK5-AS1, MAPKBP1, MAPRE1, MAPRE2, MAPT, MARCHF10, MARCHF2, MARCHF3, MARCHF4, MARCHF5, MARCHF6, MARCHF6-DT, MARCHF7, MARCHF8, MARCHF9, MARCKS, MARF1, MARK2, MARK3, MARK4, MARS1,
MARS2, MARVELD1, MARVELD2, MARVELD3, MASP1, MASP2, MAST1, MAST2, MAST3, MAST4, MASTL, MAT1A, MAT2A, MAT2B, MATCAP1, MATCAP2, MATK, MATN1, MATN1-AS1, MATN3, MATR3, MAU2, MAVS, MAX, MAZ,
MB21D2, MBD1, MBD2, MBD3, MBD3L1, MBD4, MBD5, MBD6, MBIP, MBL1P, MBL2, MBLAC2, MBNL1, MBNL1-AS1, MBNL2, MBNL3, MBOAT2, MBOAT7, MBP, MBTD1, MBTPS1, MBTPS2, MC1R, MC5R, MCAM,
MCAT, MCC, MCCC2, MCEE, MCF2L, MCF2L2, MCFD2, MCL1, MCM10, MCM2, MCM3, MCM3AP, MCM3AP-AS1, MCM4, MCM5, MCM6, MCM7, MCM8, MCM8-AS1, MCM9, MCMBP, MCOLN1, MCPH1-DT, MCRIP1, MCRIP2,
MCRS1, MCTP1, MCTP2, MCTS1, MCTS2, MCU, MDC1, MDFIC, MDGA1, MDH1, MDH1B, MDH2, MDK, MDM2, MDM4, MDN1, MDP1, ME2, ME3, MEA1, MEAF6, MEAK7, MECR, MED1, MED10,
MED11, MED12L, MED13, MED13L, MED14, MED15, MED15P9, MED17, MED18, MED19, MED20, MED21, MED22, MED23, MED24, MED25, MED26, MED27, MED28, MED28-DT, MED29, MED30, MED31, MED4, MED6,
MED7, MED8, MED9, MEF2A, MEF2D, MEFV, MEGF8, MEGF9, MEIG1, MEIOB, MEIS1, MEIS2, MELK, MELTF, MELTF-AS1, MEMO1, MEN1, MEPCE, MERTK, MESD, MEST, MET, METAP1, METAP1D, METAP2,
Metazoa_SRP, METRN, METRNL, METTL1, METTL13, METTL14, METTL14-DT, METTL15, METTL16, METTL17, METTL18, METTL21A, METTL22, METTL23, METTL25, METTL25B, METTL26, METTL27, METTL2A, METTL2B, METTL3, METTL4, METTL5, METTL8, METTL9,
MEX3A, MEX3B, MEX3C, MEX3D, MFAP1, MFAP2, MFAP3, MFF, MFF-DT, MFGE8, MFN1, MFN2, MFSD1, MFSD11, MFSD12, MFSD6, MFSD8, MGA, MGAT1, MGAT2, MGAT3, MGAT4A, MGAT4B, MGAT5, MGAT5B,
MGC16275, MGLL, MGME1, MGRN1, MGST1, MGST2, MGST3, MHENCR, MIA2, MIA2-AS1, MIA3, MIAT, MIB1, MIB2, MICA, MICAL1, MICAL2, MICAL3, MICALL1, MICALL2, MICB, MICOS10, MICOS10-DT, MICOS13, MICU1,
MICU2, MICU3, MID1IP1, MID2, MIDEAS, MIDEAS-AS1, MIDN, MIEF1, MIEF2, MIEN1, MIER1, MIER2, MIER3, MIF, MIF4GD, MIF4GD-DT, MIGA1, MIGA2, MIIP, MILIP, MIMS1, MIMS2, MINCR, MINDY1, MINDY2,
MINDY2-DT, MINK1, MINPP1, MIPEP, MIPEPP3, MIPOL1, MIR1224, MIR1245B, MIR1282, MIR1289-1, MIR1302-3, MIR132, MIR1322, MIR135B, MIR137HG, MIR141, MIR152, MIR153-1, MIR1538, MIR17HG, MIR191, MIR1915, MIR1915HG, MIR193A, MIR194-2HG
